Organism: Xenopus tropicalis
Source: Alliance of Genome Resources disease annotations
Evidence codes: IEA electronic annotation

Associated genes (1):
- c1galt1c1 (C1GALT1 specific chaperone 1): implicated via orthology, IEA based on C1GALT1C1 (Hsa)

Disease: Tn polyagglutination syndrome
A hematopoietic system disease that is characterized by red blood cells that agglutinate upon exposure to almost all human sera, but not to autologous serum or the sera of newborns and has material basis in somatic mutation in the C1GALT1C1 gene on chromosome Xq24.
Identifier: DOID:0080520
Synonyms: Galactosyltransferase Deficiency; POLYAGGLUTINABLE ERYTHROCYTE SYNDROME; TN POLYAGGLUTINATION SYNDROME, SOMATIC; TNPS; Tn Syndrome
Parent terms: is a syndrome; is a polyagglutination
